# DBX1 (developing brain homeobox 1)

Organism: Homo sapiens
Source: ChEA3 tissue library, cervix
Content: genes co-expressed with the factor in samples of this tissue

Co-expressed genes (300):
IFNA7, RPS15AP7, IFNA17, CYP2C58P, GS1-124K5.9, CACNG5, RP11-618M23.1, TNN, AC073072.6, RP11-402L5.2, CELA2B, FCF1P6, RP11-294L11.1, SOWAHD, RP5-930J4.5, AKR1B1P6, COL23A1, RP11-60E8.3, AC064836.3, PRR13P4, RP13-672B3.5, IFNWP15, NATP, BICD1P1, PIGPP2,
MATN4, SLC25A39P2, PHOX2B, KIF17, NAT8B, RP11-685B14.3, AC005477.1, CELA2A, CRB2, ODF4, GNAT1, PKLR, ENTR1P2, PIGCP2, SDAD1P2, RP11-713C19.1, RAPSN, GHSR, TGM6, RP11-849F2.7, OR11M1P, RP11-739N20.3, RBPJL, SLC23A1, RP11-215P8.1,
VWA3A, RP11-75N20.2, RP11-553L6.3, COX4I1P1, MAMSTR, RP11-1084J3.1, CMIP, OTP, RP11-639E23.1, OR10B1P, RP11-391L3.5, SMARCE1P3, RP11-681L4.2, COX6CP11, MTCO2P5, CFHR5, RP11-561G1.3, RP5-1155K23.4, WDR95P, COLEC11, RPL7P35, CMKLR2, BNIPL, GNAI2P2, CTD-2552B11.3,
RP1-182O16.2, ITGB1BP2, ABCG8, RP11-681L4.1, KRT18P35, RCC2P8, COP1P1, RP11-49I11.2, RP11-158M2.6, CTB-10G5.1, CNTN2, TMPRSS7, CTC-311G1.2, KRABD2, CFAP74, TPRKBP1, ADAMTSL4, PGBD5, GLDCP1, AL590762.6, MTND4LP26, KRT8P28, SLC6A13, MED28P1, PROZ,
RP4-597N16.1, RP11-407N17.2, IFNA4, DUXAP6, SCN3B, RP11-534P19.1, AC073551.1, RP11-361M10.4, CCR12P, RP11-255B23.1, CTD-2515H24.1, IFNA16, FNDC7, MGAT4C, IFNA10, NXPE2P1, SPATA32, SPATA16, AP000648.6, CDC50CP, AC133644.3, CDHR5, RP11-313H3.1, ACTBP14, F13B,
RP11-666A8.11, TNP2, RPSAP69, THRAP3P1, TUBD1, LRGUK, RP11-294J22.5, ITIH2, LCT, CTB-49A3.1, CAPN12, CTC-311G1.1, MPL, ZC2HC1B, CTD-2233C11.3, RP11-59H1.1, OR11H4, PPIAP25, NPM1P46, TMBIM7P, RP11-486O13.3, RFKP2, OR5AU1, RP11-227G15.6, QRFP,
IFNWP9, LHFPL4, ATP2B2, RP11-203I16.7, RP4-713B5.2, CABLES2, RP11-472E5.3, RP11-712L6.8, VHLL, RP11-434I12.5, RBBP8NL, LDLRAD4, KLHL25, AC020550.7, SCGN, MROH2A, RP11-359B20.5, XXBAC-BPG16N22.5, RP11-1167A19.6, METTL25B, NR5A1, RP11-331H2.4, YTHDF2P1, RP11-559N14.6, AMPD1,
DENND2B, TKTL2, CSNK1E, RP11-392A14.9, IMP3P2, EFCAB8, ADAM5, OPALIN, PRKCE, RP11-40B20.1, RP11-184C23.4, ELL2P2, THEMIS3P, TNPO1P3, RP5-1099C19.2, HMGN1P6, MAP2K3, RP11-546B8.1, MKI67P1, FGF16, GARIN2, KLF10, RP11-63P12.2, DLEC1P1, RIIAD1,
RP11-270F18.2, RP11-383B24.3, FCAMR, RP11-179H18.8, RFPL4AP3, RP11-486O13.5, KARS1P2, PI4K2A, METRNL, SNAPC5, DIPK1A, RASSF10, DRD3, SPATA31G1, SNRPGP8, C10orf62, GSTO2, AC064853.3, IFNWP18, NDUFB8P2, MRPL32P1, INF2, ITIH3, SIM1, SLC8A3,
FABP2, NDUFB10P1, RCC2P7, ITIH1, RAB3C, RP11-462D18.2, MINDY1, RPL39P5, HLA-V, OR2AE1, C8B, OR4X2, VTI1BP1, AC079305.5, SSX7, AC016831.6, SFTPA1, MCF2L, CH507-145C22.2, CDC27P1, ERVW-2, OR7E41P, CH17-124M20.1, SLC9A3P3, UCN2,
ECM1P2, RP11-79M21.3, RPS2P1, AK3P5, SYF2P2, CCDC73, TBXT, OR7E23P, ITPRIP, RP11-3L10.2, EPHX3, AC068491.3, DUSP4, FOXC2, RPSAP71, RP11-409C19.2, ASB11, IGHVIII-82, TRPS1, B3GAT3P1, CLEC18C, MTAPP1, NUAK2, OLFM1, TEX13C,
SALL4P6, AK4P2, RP11-54J7.2, TMEM190, SPDYE2B, SLC25A2, RP11-446E9.1, MLNR, MORN4, NXPE1, GARIN1B, TENM1, HPX, FHL2, NXPE4, RP11-611O2.2, RP11-274J15.2, EFL1P2, AC078974.2, KRT8P29, CHRNA1, IL9RP2, RP11-234B24.5, MTND4P20, MAP3K19
